# SPI1 (Spi-1 proto-oncogene)

Organism: Homo sapiens
Source: TFLink, small-scale evidence

Targets (123):
- KLF4 (KLF transcription factor 4): chromatin immunoprecipitation assay, inferred by curator [GTRD, IntAct_via_DoRothEA, ReMap]; PMID 24234451, 29126285, 27924024, 17762869
- BPI (bactericidal permeability increasing protein): chromatin immunoprecipitation assay, inferred by curator [GTRD, ORegAnno, PAZAR, ReMap, TFe_via_DoRothEA, TRRUST]; PMID 29126285, 22458515, 26578589, 18971253, 27924024, 29087512 and 1 more
- P2RY10 (P2Y receptor family member 10): chromatin immunoprecipitation assay, inferred by curator [GTRD, ReMap, TRED, TRRUST]; PMID 29126285, 27924024, 17202159, 29087512, 10567398
- CLC (Charcot-Leyden crystal galectin): chromatin immunoprecipitation assay, inferred by curator [GTRD, ReMap, TRED]; PMID 29126285, 27924024, 17202159
- CTSK (cathepsin K): chromatin immunoprecipitation assay, inferred by curator [GTRD, TRED, TRRUST]; PMID 17202159, 29087512, 15304486, 27924024
- ITGB2 (integrin subunit beta 2): chromatin immunoprecipitation assay, inferred by curator [GTRD, ORegAnno, PAZAR, ReMap, TFe_via_DoRothEA, TRED, TRRUST]; PMID 29126285, 22458515, 9295016, 26578589, 18971253, 27924024 and 3 more
- ITGA2B (integrin subunit alpha 2b): chromatin immunoprecipitation assay, inferred by curator [GTRD, ORegAnno, PAZAR, ReMap, TRED, TRRUST]; PMID 29126285, 26578589, 9305885, 18971253, 27924024, 17202159 and 1 more
- CIITA (class II major histocompatibility complex transactivator): chromatin immunoprecipitation assay, inferred by curator [FANTOM4_via_DoRothEA, GTRD, ORegAnno, PAZAR, ReMap, TRED]; PMID 29126285, 11777970, 26578589, 20211142, 16951349, 18971253 and 2 more
- ICAM1 (intercellular adhesion molecule 1): chromatin immunoprecipitation assay, inferred by curator [GTRD, ORegAnno, PAZAR, ReMap, TRED]; PMID 29126285, 26578589, 18971253, 27924024, 17202159
- MSR1 (macrophage scavenger receptor 1): chromatin immunoprecipitation assay, inferred by curator [GTRD, ORegAnno, PAZAR, TRED, TRRUST]; PMID 26578589, 18971253, 27924024, 17202159, 29087512, 7777517
- LSP1 (lymphocyte specific protein 1): chromatin immunoprecipitation assay, electrophoretic mobility shift assay, inferred by curator [GTRD, HTRI, ReMap, TRED]; PMID 29126285, 9257843, 27924024, 17202159, 22900683
- ITGAM (integrin subunit alpha M): chromatin immunoprecipitation assay, inferred by curator [GTRD, KEGG_via_DoRothEA, ORegAnno, PAZAR, ReMap, TRED, TRRUST]; PMID 29126285, 27899662, 15163413, 9295016, 26578589, 18971253 and 4 more
- CXCR1 (C-X-C motif chemokine receptor 1): chromatin immunoprecipitation assay, inferred by curator [GTRD, ReMap, TRRUST]; PMID 29087512, 29126285, 27924024, 9867862
- NOS3 (nitric oxide synthase 3): chromatin immunoprecipitation assay, inferred by curator [GTRD, ReMap, TRED]; PMID 29126285, 27924024, 17202159
- ABCB4 (ATP binding cassette subfamily B member 4): chromatin immunoprecipitation assay, inferred by curator [GTRD, ReMap, TRED]; PMID 29126285, 27924024, 17202159
- FPR1 (formyl peptide receptor 1): chromatin immunoprecipitation assay, inferred by curator [GTRD, ORegAnno, ReMap]; PMID 29126285, 27924024, 26578589, 22174875
- B2M (beta-2-microglobulin): chromatin immunoprecipitation assay, inferred by curator [GTRD, ORegAnno, PAZAR, ReMap, TRED]; PMID 29126285, 26578589, 18971253, 27924024, 17202159
- ITGAX (integrin subunit alpha X): chromatin immunoprecipitation assay, inferred by curator [GTRD, ReMap, TRED, TRRUST]; PMID 29126285, 9295016, 27924024, 7678251, 17202159, 29087512
- SERPINB1 (serpin family B member 1): chromatin immunoprecipitation assay, electrophoretic mobility shift assay, inferred by curator [GTRD, HTRI, ReMap, TRED]; PMID 29126285, 10861849, 27924024, 17202159, 22900683
- PLPPR3 (phospholipid phosphatase related 3): chromatin immunoprecipitation assay, inferred by curator [GTRD, ReMap, TRRUST]; PMID 27924024, 29087512, 29126285, 12202480
- PTGIR (prostaglandin I2 receptor): chromatin immunoprecipitation assay, electrophoretic mobility shift assay, inferred by curator [GTRD, HTRI, ReMap, TFe_via_DoRothEA, TRRUST]; PMID 29126285, 22458515, 19118563, 27924024, 29087512, 22900683
- MMP2 (matrix metallopeptidase 2): chromatin immunoprecipitation assay, inferred by curator [GTRD, ORegAnno, PAZAR, TRED]; PMID 17202159, 18971253, 27924024, 26578589
- TGFBR2 (transforming growth factor beta receptor 2): chromatin immunoprecipitation assay, inferred by curator [GTRD, ORegAnno, PAZAR, ReMap, TRED]; PMID 29126285, 26578589, 18971253, 27924024, 17202159
- BLZF1 (basic leucine zipper nuclear factor 1): chromatin immunoprecipitation assay, inferred by curator [GTRD, ReMap, TRED]; PMID 29126285, 27924024, 17202159
- CD53 (CD53 molecule): chromatin immunoprecipitation assay, inferred by curator [GTRD, ORegAnno, PAZAR, ReMap, TRED]; PMID 29126285, 26578589, 18971253, 27924024, 17202159
- HCK (HCK proto-oncogene, Src family tyrosine kinase): chromatin immunoprecipitation assay, inferred by curator [GTRD, IntAct_via_DoRothEA, ORegAnno, PAZAR, ReMap, TRRUST]; PMID 29126285, 24234451, 20159610, 26578589, 21993313, 18971253 and 2 more
- CXCR2 (C-X-C motif chemokine receptor 2): chromatin immunoprecipitation assay, inferred by curator [GTRD, ORegAnno, PAZAR, TRED]; PMID 17202159, 18971253, 27924024, 26578589
- CCL5 (C-C motif chemokine ligand 5): chromatin immunoprecipitation assay, inferred by curator [GTRD, TRED, TRRUST]; PMID 17202159, 29087512, 10760799, 27924024
- CSF2RA (colony stimulating factor 2 receptor subunit alpha): chromatin immunoprecipitation assay, inferred by curator [GTRD, KEGG_via_DoRothEA, ORegAnno, PAZAR, ReMap, TRED, TRRUST]; PMID 29126285, 27899662, 26578589, 7565736, 18971253, 27924024 and 2 more
- MME (membrane metalloendopeptidase): chromatin immunoprecipitation assay, inferred by curator [GTRD, TRED, TRRUST]; PMID 17202159, 27924024, 29087512, 15892171
- S100A9 (S100 calcium binding protein A9): chromatin immunoprecipitation assay, inferred by curator [GTRD, ReMap, TRED]; PMID 29126285, 27924024, 17202159
- MACROD1 (mono-ADP ribosylhydrolase 1): chromatin immunoprecipitation assay, inferred by curator [GTRD, ORegAnno, PAZAR, ReMap, TRRUST]; PMID 29126285, 26578589, 18971253, 27924024, 29087512, 19698236
- MMP12 (matrix metallopeptidase 12): chromatin immunoprecipitation assay, inferred by curator [GTRD, ReMap, TRED]; PMID 29126285, 27924024, 17202159
- BCL6 (BCL6 transcription repressor): chromatin immunoprecipitation assay, electrophoretic mobility shift assay, inferred by curator [GTRD, HTRI, ORegAnno, ReMap, TRRUST]; PMID 29126285, 15892171, 19564417, 26578589, 27924024, 29087512 and 1 more
- ZNF300 (zinc finger protein 300): chromatin immunoprecipitation assay, inferred by curator [GTRD, HTRI, ReMap, TRRUST]; PMID 29126285, 20471086, 27924024, 29087512, 22900683
- WAS (WASP actin nucleation promoting factor): chromatin immunoprecipitation assay, inferred by curator [GTRD, ReMap, TRED, TRRUST]; PMID 29126285, 10066431, 27924024, 17202159, 29087512
- RNASE2 (ribonuclease A family member 2): chromatin immunoprecipitation assay, electrophoretic mobility shift assay, inferred by curator [GTRD, HTRI, TRED, TRRUST]; PMID 27924024, 9490699, 17202159, 29087512, 22900683
- CD22 (CD22 molecule): chromatin immunoprecipitation assay, inferred by curator [GTRD, ReMap, TRED, TRRUST]; PMID 29126285, 15892171, 27924024, 17202159, 29087512
- CD40 (CD40 molecule): chromatin immunoprecipitation assay, inferred by curator [GTRD, ReMap, TRED, TRRD_via_DoRothEA, TRRUST]; PMID 10823830, 29126285, 11752324, 27924024, 17202159, 29087512
- CSF3R (colony stimulating factor 3 receptor): chromatin immunoprecipitation assay, inferred by curator [GTRD, IntAct_via_DoRothEA, KEGG_via_DoRothEA, ReMap, TRED, TRRUST]; PMID 29126285, 24234451, 20159610, 7964503, 27899662, 27924024 and 3 more
- PDGFRB (platelet derived growth factor receptor beta): chromatin immunoprecipitation assay, inferred by curator [GTRD, ORegAnno, PAZAR, ReMap, TRED]; PMID 29126285, 26578589, 18971253, 27924024, 17202159
- MCM3AP (minichromosome maintenance complex component 3 associated protein): chromatin immunoprecipitation assay, inferred by curator [GTRD, ORegAnno, PAZAR, ReMap, TRED]; PMID 29126285, 26578589, 18971253, 27924024, 17202159
- CLEC4G (C-type lectin domain family 4 member G): chromatin immunoprecipitation assay, inferred by curator [GTRD, ReMap, TFe_via_DoRothEA, TRRUST]; PMID 29126285, 22458515, 27924024, 29087512, 19111020
- PTCRA (pre T cell antigen receptor alpha): chromatin immunoprecipitation assay, inferred by curator [ReMap, TRED]; PMID 29126285, 17202159
- ALOX15 (arachidonate 15-lipoxygenase): inferred by curator [TRRUST]; PMID 16320347, 29087512
- CTSE (cathepsin E): chromatin immunoprecipitation assay, inferred by curator [GTRD, ORegAnno, PAZAR, TFactS_via_DoRothea]; PMID 26578589, 11322887, 22761861, 18971253, 27924024
- PARG (poly(ADP-ribose) glycohydrolase): chromatin immunoprecipitation assay, electrophoretic mobility shift assay, inferred by curator [GTRD, HTRI, TRRUST]; PMID 22900683, 29087512, 27924024, 19076642
- SPI1 (Spi-1 proto-oncogene): chromatin immunoprecipitation assay, inferred by curator [GTRD, ReMap, TRED]; PMID 29126285, 27924024, 17202159
- IL18 (interleukin 18): chromatin immunoprecipitation assay, inferred by curator [GTRD, ReMap, TRRUST]; PMID 29126285, 29087512, 14991611, 27924024
- KCNMA1 (potassium calcium-activated channel subfamily M alpha 1): chromatin immunoprecipitation assay, inferred by curator [GTRD, ORegAnno, PAZAR, TRED]; PMID 17202159, 18971253, 27924024, 26578589
- TYROBP (transmembrane immune signaling adaptor TYROBP): chromatin immunoprecipitation assay, inferred by curator [GTRD, ORegAnno, PAZAR, ReMap, TRED]; PMID 29126285, 26578589, 18971253, 27924024, 17202159
- VAV1 (vav guanine nucleotide exchange factor 1): chromatin immunoprecipitation assay, inferred by curator [FANTOM4_via_DoRothEA, GTRD, ORegAnno, PAZAR, ReMap]; PMID 29126285, 11835402, 26578589, 20211142, 18971253, 27924024
- IL1B (interleukin 1 beta): chromatin immunoprecipitation assay, inferred by curator [GTRD, ORegAnno, PAZAR, ReMap, TFe_via_DoRothEA, TRED, TRRUST]; PMID 17386941, 29126285, 22458515, 26578589, 18971253, 27924024 and 3 more
- CSF1 (colony stimulating factor 1): chromatin immunoprecipitation assay, inferred by curator [GTRD, TRED, TRRUST]; PMID 17202159, 9632776, 29087512, 27924024
- ITGA2 (integrin subunit alpha 2): chromatin immunoprecipitation assay, inferred by curator [GTRD, ReMap, TRED]; PMID 29126285, 27924024, 17202159
- SCARB1 (scavenger receptor class B member 1): chromatin immunoprecipitation assay, inferred by curator [GTRD, ReMap, TRED, TRRUST]; PMID 29126285, 27924024, 8007948, 17202159, 29087512
- FCER1A (Fc epsilon receptor Ia): chromatin immunoprecipitation assay, inferred by curator [GTRD, ORegAnno, PAZAR, TRRUST]; PMID 24639354, 26578589, 18971253, 27924024, 29087512, 11971001
- DAPK2 (death associated protein kinase 2): chromatin immunoprecipitation assay, inferred by curator [GTRD, ORegAnno, PAZAR, ReMap, TRRUST]; PMID 24038216, 29126285, 26578589, 18971253, 27924024, 29087512
- LTF (lactotransferrin): chromatin immunoprecipitation assay, inferred by curator [GTRD, ReMap, TRED]; PMID 29126285, 27924024, 17202159
- PRTN3 (proteinase 3): chromatin immunoprecipitation assay, inferred by curator [GTRD, ReMap, TRED, TRRUST]; PMID 29126285, 10677505, 27924024, 17202159, 29087512
- BTK (Bruton tyrosine kinase): chromatin immunoprecipitation assay, inferred by curator [GTRD, ORegAnno, PAZAR, ReMap, TRED, TRRUST]; PMID 29126285, 26578589, 18971253, 27924024, 17202159, 29087512 and 1 more
- NSFL1C (NSFL1 cofactor): chromatin immunoprecipitation assay, inferred by curator [GTRD, TRRUST]; PMID 10542290, 29087512, 27924024
- FES (FES proto-oncogene, tyrosine kinase): chromatin immunoprecipitation assay, inferred by curator [GTRD, IntAct_via_DoRothEA, ORegAnno, PAZAR, ReMap, TRED, TRRUST]; PMID 29126285, 20159610, 24234451, 8657143, 26578589, 18971253 and 4 more
- PPBP (pro-platelet basic protein): chromatin immunoprecipitation assay, inferred by curator [GTRD, ORegAnno, PAZAR, ReMap, TRED]; PMID 29126285, 26578589, 18971253, 27924024, 17202159
- SCARB2 (scavenger receptor class B member 2): chromatin immunoprecipitation assay, inferred by curator [GTRD, ReMap, TRED, TRRUST]; PMID 29126285, 27924024, 8007948, 17202159, 29087512
- HES1 (hes family bHLH transcription factor 1): chromatin immunoprecipitation assay, inferred by curator [GTRD, ReMap, TRED]; PMID 29126285, 27924024, 17202159
- NCF2 (neutrophil cytosolic factor 2): chromatin immunoprecipitation assay, inferred by curator [GTRD, ReMap, TRED, TRRUST]; PMID 29126285, 10570299, 20025940, 27924024, 17202159, 29087512
- PXDN (peroxidasin): chromatin immunoprecipitation assay, inferred by curator [GTRD, ReMap, TRRUST]; PMID 27924024, 29087512, 29126285, 12202480
- CDH13 (cadherin 13): inferred by curator [TRED]; PMID 17202159
- STAT3 (signal transducer and activator of transcription 3): chromatin immunoprecipitation assay, inferred by curator [GTRD, ORegAnno, PAZAR, ReMap, TRRUST]; PMID 29126285, 26578589, 18971253, 27924024, 29087512, 24429361
- SLC11A1 (solute carrier family 11 member 1): chromatin immunoprecipitation assay, inferred by curator [GTRD, ReMap, TRED]; PMID 29126285, 27924024, 17202159
- CTSG (cathepsin G): chromatin immunoprecipitation assay, inferred by curator [GTRD, ORegAnno, ReMap, TRRUST]; PMID 29126285, 26578589, 16019164, 27924024, 29087512
- CYBB (cytochrome b-245 beta chain): chromatin immunoprecipitation assay, electrophoretic mobility shift assay, inferred by curator [GTRD, HTRI, ORegAnno, PAZAR, ReMap, TRED, TRRUST]; PMID 29126285, 9593745, 26578589, 18971253, 11926990, 27924024 and 4 more
- CD33 (CD33 molecule): chromatin immunoprecipitation assay, inferred by curator [GTRD, ORegAnno, PAZAR, ReMap, TRED]; PMID 29126285, 26578589, 18971253, 27924024, 17202159
- CHI3L1 (chitinase 3 like 1): chromatin immunoprecipitation assay, inferred by curator [GTRD, ReMap, TRED]; PMID 29126285, 27924024, 17202159
- FOLR1 (folate receptor alpha): chromatin immunoprecipitation assay, inferred by curator [GTRD, TRED]; PMID 27924024, 17202159
- IL5 (interleukin 5): chromatin immunoprecipitation assay, inferred by curator [GTRD, ReMap, TRED, TRRUST]; PMID 29126285, 27924024, 17202159, 29087512, 19487701
- GATD3 (glutamine amidotransferase class 1 domain containing 3): inferred by curator [TRED]; PMID 17202159
- TLR4 (toll like receptor 4): chromatin immunoprecipitation assay, inferred by curator [GTRD, ORegAnno, PAZAR, ReMap, TFe_via_DoRothEA, TRED, TRRUST]; PMID 29126285, 22458515, 20956019, 26578589, 18971253, 27924024 and 4 more
- NCF4 (neutrophil cytosolic factor 4): chromatin immunoprecipitation assay, inferred by curator [GTRD, ORegAnno, PAZAR, ReMap, TRED]; PMID 29126285, 26578589, 18971253, 27924024, 17202159
- CD163 (CD163 molecule): chromatin immunoprecipitation assay, inferred by curator [GTRD, ORegAnno, PAZAR, ReMap, TRED, TRRUST]; PMID 10725797, 29126285, 26578589, 18971253, 27924024, 17202159 and 1 more
- CTSS (cathepsin S): chromatin immunoprecipitation assay, inferred by curator [GTRD, ORegAnno, PAZAR, ReMap, TRRUST]; PMID 29126285, 26578589, 18971253, 27924024, 16365419, 29087512
- ITGB1 (integrin subunit beta 1): chromatin immunoprecipitation assay, inferred by curator [GTRD, ORegAnno, PAZAR, ReMap, TRED]; PMID 29126285, 26578589, 18971253, 27924024, 17202159
- FLI1 (Fli-1 proto-oncogene, ETS transcription factor): chromatin immunoprecipitation assay, inferred by curator [GTRD, ORegAnno, PAZAR, ReMap, TRED, TRRUST]; PMID 29126285, 26578589, 10523830, 18971253, 27924024, 17202159 and 1 more
- TBXAS1 (thromboxane A synthase 1): chromatin immunoprecipitation assay, inferred by curator [GTRD, ORegAnno, PAZAR, ReMap, TRED]; PMID 29126285, 26578589, 18971253, 27924024, 17202159
- SRF (serum response factor): chromatin immunoprecipitation assay, inferred by curator [GTRD, ReMap, TRED]; PMID 29126285, 27924024, 17202159
- DAB2 (DAB adaptor protein 2): chromatin immunoprecipitation assay, inferred by curator [FANTOM4_via_DoRothEA, GTRD, TRED]; PMID 17202159, 27924024, 11823414, 20211142
- FTL (ferritin light chain): chromatin immunoprecipitation assay, inferred by curator [GTRD, IntAct_via_DoRothEA, ReMap]; PMID 24234451, 29126285, 27924024, 20159610
- NCF1 (neutrophil cytosolic factor 1): chromatin immunoprecipitation assay, inferred by curator [GTRD, ORegAnno, PAZAR, TRED]; PMID 17202159, 18971253, 27924024, 26578589
- CD68 (CD68 molecule): chromatin immunoprecipitation assay, inferred by curator [GTRD, ReMap, TRED, TRRUST]; PMID 29126285, 27924024, 12676954, 17202159, 29087512
- FLII (FLII actin remodeling protein): chromatin immunoprecipitation assay, inferred by curator [GTRD, ORegAnno, PAZAR, ReMap, TRED]; PMID 29126285, 26578589, 18971253, 27924024, 17202159
- IFIT3 (interferon induced protein with tetratricopeptide repeats 3): chromatin immunoprecipitation assay, electrophoretic mobility shift assay, inferred by curator [GTRD, HTRI, ReMap, TRRUST]; PMID 21176776, 29126285, 27924024, 29087512, 22900683
- JCHAIN (joining chain of multimeric IgA and IgM): chromatin immunoprecipitation assay, inferred by curator [GTRD, ReMap, TRED, TRRUST]; PMID 29126285, 27924024, 8406004, 17202159, 29087512
- MAPK1 (mitogen-activated protein kinase 1): chromatin immunoprecipitation assay, inferred by curator [GTRD, ReMap, TRRUST]; PMID 29126285, 29087512, 22075620, 27924024
- MS4A1 (membrane spanning 4-domains A1): chromatin immunoprecipitation assay, inferred by curator [GTRD, ReMap, TRRUST]; PMID 29126285, 15892171, 11226004, 19769942, 27924024, 29087512
- TLR2 (toll like receptor 2): chromatin immunoprecipitation assay, inferred by curator [GTRD, ReMap, TRED]; PMID 29126285, 27924024, 17202159
- APBB1IP (amyloid beta precursor protein binding family B member 1 interacting protein): chromatin immunoprecipitation assay, inferred by curator [GTRD, IntAct_via_DoRothEA, ORegAnno, PAZAR, ReMap]; PMID 29126285, 24234451, 20159610, 26578589, 18971253, 27924024
- REL (REL proto-oncogene, NF-kB subunit): chromatin immunoprecipitation assay, inferred by curator [FANTOM4_via_DoRothEA, GTRD, ORegAnno, PAZAR, ReMap, TRED]; PMID 29126285, 26578589, 20211142, 18971253, 27924024, 11672537 and 2 more
- ERG (ETS transcription factor ERG): chromatin immunoprecipitation assay, inferred by curator [GTRD, ORegAnno, PAZAR, TRED]; PMID 17202159, 18971253, 27924024, 26578589
- RUNX1 (RUNX family transcription factor 1): chromatin immunoprecipitation assay, inferred by curator [GTRD, ORegAnno, PAZAR, ReMap, TRED]; PMID 29126285, 26578589, 18971253, 27924024, 17202159
- ELANE (elastase, neutrophil expressed): chromatin immunoprecipitation assay, inferred by curator [GTRD, ORegAnno, PAZAR, ReMap, TRED, TRRUST]; PMID 29126285, 16247445, 26578589, 18971253, 29087512, 27924024 and 2 more
- IL1RN (interleukin 1 receptor antagonist): chromatin immunoprecipitation assay, inferred by curator [GTRD, ReMap, TRED]; PMID 29126285, 27924024, 17202159
- FCGR1A (Fc gamma receptor Ia): chromatin immunoprecipitation assay, inferred by curator [GTRD, KEGG_via_DoRothEA, TRED, TRRUST]; PMID 27899662, 14734612, 27924024, 17202159, 29087512, 10820245
- PSMB10 (proteasome 20S subunit beta 10): chromatin immunoprecipitation assay, inferred by curator [GTRD, IntAct_via_DoRothEA, ReMap]; PMID 24234451, 29126285, 27924024, 20159610
- ERAP2 (endoplasmic reticulum aminopeptidase 2): chromatin immunoprecipitation assay, inferred by curator [GTRD, ORegAnno, PAZAR, ReMap, TRRUST]; PMID 29126285, 26578589, 15691326, 18971253, 27924024, 29087512
- MNDA (myeloid cell nuclear differentiation antigen): chromatin immunoprecipitation assay, inferred by curator [GTRD, ORegAnno, PAZAR, ReMap, TRED, TRRUST]; PMID 29126285, 26578589, 18971253, 27924024, 17202159, 29087512 and 1 more
- PEBP1 (phosphatidylethanolamine binding protein 1): chromatin immunoprecipitation assay, inferred by curator [GTRD, ReMap, TRRUST]; PMID 29087512, 29126285, 27924024, 9334192
- TNFRSF11A (TNF receptor superfamily member 11a): chromatin immunoprecipitation assay, inferred by curator [GTRD, ReMap, TRRUST]; PMID 29087512, 29126285, 27924024, 16083856
- MPO (myeloperoxidase): chromatin immunoprecipitation assay, inferred by curator [GTRD, ReMap, TRED]; PMID 29126285, 27924024, 17202159
- IL3 (interleukin 3): inferred by curator [TRED]; PMID 17202159
- CCL2 (C-C motif chemokine ligand 2): chromatin immunoprecipitation assay, inferred by curator [GTRD, ReMap, TRRUST]; PMID 27924024, 29087512, 29126285, 24429361
- CD58 (CD58 molecule): chromatin immunoprecipitation assay, inferred by curator [GTRD, ORegAnno, PAZAR, ReMap, TRED]; PMID 29126285, 26578589, 18971253, 27924024, 17202159
- IL3RA (interleukin 3 receptor subunit alpha): chromatin immunoprecipitation assay, inferred by curator [GTRD, ReMap, TRED]; PMID 29126285, 27924024, 17202159
- ACP5 (acid phosphatase 5, tartrate resistant): chromatin immunoprecipitation assay, inferred by curator [GTRD, ReMap, TRED, TRRUST]; PMID 29126285, 27924024, 11481336, 17202159, 29087512
- PRG2 (proteoglycan 2, pro eosinophil major basic protein): chromatin immunoprecipitation assay, inferred by curator [GTRD, ReMap, TRRUST]; PMID 27924024, 29087512, 29126285, 12202480
- TNF (tumor necrosis factor): chromatin immunoprecipitation assay, inferred by curator [GTRD, ReMap, TRED, TRRUST]; PMID 10748079, 29126285, 27924024, 17202159, 29087512
- IL12B (interleukin 12B): chromatin immunoprecipitation assay, inferred by curator [GTRD, ReMap, TRED, TRRUST]; PMID 29126285, 27924024, 11254706, 17202159, 29087512
- MYB (MYB proto-oncogene, transcription factor): chromatin immunoprecipitation assay, inferred by curator [GTRD, ORegAnno, PAZAR, ReMap, TRED]; PMID 29126285, 26578589, 18971253, 27924024, 17202159
- EBI3 (Epstein-Barr virus induced 3): chromatin immunoprecipitation assay, inferred by curator [GTRD, ReMap, TRED]; PMID 29126285, 27924024, 17202159
- GATA1 (GATA binding protein 1): inferred by curator [TRED, TRRUST]; PMID 11001896, 20304827, 17202159, 29087512, 10753833
- TFEC (transcription factor EC): chromatin immunoprecipitation assay, inferred by curator [FANTOM4_via_DoRothEA, GTRD, ORegAnno, PAZAR, ReMap, TRED]; PMID 9973413, 29126285, 26578589, 20211142, 18971253, 27924024 and 1 more
- TNFRSF18 (TNF receptor superfamily member 18): chromatin immunoprecipitation assay, inferred by curator [GTRD, IntAct_via_DoRothEA, ReMap]; PMID 24234451, 29126285, 27924024, 20159610
- ZNF202 (zinc finger protein 202): chromatin immunoprecipitation assay, inferred by curator [GTRD, ReMap, TRED]; PMID 29126285, 27924024, 17202159
